Compounds and their targets, Probes & Drugs
Organism: Homo sapiens

ALACHLOR: TP53 (biochemical pActivity 4.4)
PD232729: TP53 (biochemical pActivity 4.45)
PD233024: TP53 (biochemical pActivity 4.45)
PD226893: TP53 (biochemical pActivity 4.45); FTL (biochemical pActivity 5.35)
WAY-335217: TP53 (biochemical pActivity 4.45); LMNA (biochemical pActivity 4.55); MAPT (biochemical pActivity 4.95)
PD226523: TP53 (biochemical pActivity 4.45); MAPT (biochemical pActivity 5.5)
PD226972: TP53 (biochemical pActivity 4.45); THRB (biochemical pActivity 8.55)
D089: TP53 (biochemical pActivity 4.5)
WAY-332088: TP53 (biochemical pActivity 4.5)
BCH001: TP53 (biochemical pActivity 4.5)
PD226562: TP53 (biochemical pActivity 4.5)
PD228383: TP53 (biochemical pActivity 4.5)
PD229600: TP53 (biochemical pActivity 4.5)
PD230383: TP53 (biochemical pActivity 4.5)
PD231914: TP53 (biochemical pActivity 4.5)
PD232783: TP53 (biochemical pActivity 4.5)
PD232976: TP53 (biochemical pActivity 4.5)
Methylnitronitrosoguanidine: TP53 (biochemical pActivity 4.5); ALDH1A1 (biochemical pActivity 4.45)
PD232305: TP53 (biochemical pActivity 4.5); AMPC (biochemical pActivity 4.0)
PD231434: TP53 (biochemical pActivity 4.5); FTL (biochemical pActivity 4.6)
PD231146: TP53 (biochemical pActivity 4.5); MAPT (biochemical pActivity 5.05)
PD231467: TP53 (biochemical pActivity 4.5); MAPT (biochemical pActivity 5.05); POLB (biochemical pActivity 4.4)
PD232943: TP53 (biochemical pActivity 4.5); MAPT (biochemical pActivity 5.32)
PD231704: TP53 (biochemical pActivity 4.5); RXFP1 (biochemical pActivity 4.65); MAPT (biochemical pActivity 5.0)
PD226292: TP53 (biochemical pActivity 4.5); RXFP1 (biochemical pActivity 4.85)
PD226406: TP53 (biochemical pActivity 4.5); TGR (biochemical pActivity 6.05); LMNA (biochemical pActivity 4.5)
PD226535: TP53 (biochemical pActivity 4.5); THRB (biochemical pActivity 4.15)
PD228444: TP53 (biochemical pActivity 4.5); THRB (biochemical pActivity 4.95); MAPT (biochemical pActivity 6.9)
PD228237: TP53 (biochemical pActivity 4.53); THRB (biochemical pActivity 7.7)
PD233223: TP53 (biochemical pActivity 4.55); MAPT (biochemical pActivity 4.4)
PD229214: TP53 (biochemical pActivity 4.55); MAPT (biochemical pActivity 4.6); POLB (biochemical pActivity 4.1)
PD231178: TP53 (biochemical pActivity 4.55); POLB (biochemical pActivity 4.35); MAPT (biochemical pActivity 5.08)
PD226666: TP53 (biochemical pActivity 4.6)
PD227351: TP53 (biochemical pActivity 4.6)
PD230643: TP53 (biochemical pActivity 4.6)
PD233187: TP53 (biochemical pActivity 4.6)
PD242229: TP53 (biochemical pActivity 4.6)
THIOURACIL: TP53 (biochemical pActivity 4.6); FFP (biochemical pActivity 4.35); FBA (biochemical pActivity 4.8)
PD226115: TP53 (biochemical pActivity 4.6); LMNA (biochemical pActivity 8.46)
PD148279: TP53 (biochemical pActivity 4.6); MAPT (biochemical pActivity 5.5)
